PMC9331024-12967 2022 3531 MOESM4 ESM.xlsx-DEGs-Down-regulated Genes CRSgrade1 Vs CRSgrade2 1
Homo sapiens, Enrichr library Rummagene signatures

Study: PMC9331024
Set type: gene sets mined from supplementary tables of open-access papers
Resource: https://rummagene.com/

Labelled down (13):
CXCL3, CXCL1, CXCL2, MS4A2, SIGLEC5, IL1A, RARB, MICOS10, IL10, CRLF2, PFKFB4, SIGLEC14, MS4A1
